microRNA set: K11-linked polyubiquitin modification-dependent protein binding (GO:0071795)
Species: Homo sapiens
Database: miEAA, GO Annotations indirect mature

microRNAs (39):
hsa-miR-124-3p, hsa-miR-192-5p, hsa-miR-197-3p, hsa-miR-3147, hsa-miR-3185, hsa-miR-3190-5p, hsa-miR-335-5p, hsa-miR-375-3p, hsa-miR-3942-3p, hsa-miR-409-3p, hsa-miR-411-5p, hsa-miR-4252, hsa-miR-4425, hsa-miR-4435, hsa-miR-4438, hsa-miR-450b-3p, hsa-miR-4524a-3p, hsa-miR-4524b-3p, hsa-miR-4670-3p, hsa-miR-4755-3p, hsa-miR-4781-3p, hsa-miR-4802-3p, hsa-miR-494-3p, hsa-miR-5089-5p, hsa-miR-510-3p,
hsa-miR-5100, hsa-miR-5580-5p, hsa-miR-6077, hsa-miR-619-5p, hsa-miR-6504-3p, hsa-miR-6513-5p, hsa-miR-6728-5p, hsa-miR-6759-3p, hsa-miR-6823-5p, hsa-miR-6832-5p, hsa-miR-6851-3p, hsa-miR-7-5p, hsa-miR-7151-3p, hsa-miR-769-3p
